# artery (part 2 of 2)

Organism: Homo sapiens
Source: Harmonizome dataset TISSUES Text-mining Tissue Protein Expression Evidence Scores
Set type: tissue
Association: protein-tissue associations from automated text-mining of biomedical literature
Measurement: association by text-mining

Any of the tubular branching muscular- and elastic-walled vessels that carry blood from the heart through the body. (BRENDA Tissue and Enzyme Source Ontology, BTO_0000573)

Genes, continued:
HOXA6, FKBP14, P4HA1, P4HA2, HOXA4, XPNPEP3, MAP3K9, SELENOT, DGKA, IL3, FANCL, ARHGEF26, CDX1, GPR180, SUPT20H, RHOBTB1, TXNDC17, SEPTIN5, NTN4, KDM6A, ALDH18A1, FLT3, MMP10, XPNPEP2, P2RY13,
IGHV3-11, FGF13, USH1G, GRK4, POLE3, SKIC2, KCNA7, LOXL4, C12orf57, ZKSCAN1, COIL, UCN3, AASDHPPT, ACTG2, DDX52, CPA2, ZYX, SVIL, POU2F1, SLC29A2, KITLG, MTX1, C1GALT1C1, FBXL15, NOXA1,
ZNF23, IFITM3, PSMA7, TIMM13, NFATC2, ANGPTL6, VASN, HADHB, FKBP2, NR2F6, RECK, OR7D4, FIS1, LIPN, CDX4, RRAD, DMRTA1, NOX3, CFDP1, HABP2, CTSF, FAR1, PDE4C, CCDC80, MEIS1,
APOBR, TIMM44, STC2, RIN2, PRDX4, BMPER, GH1, ACAT1, SMCP, CD33, CTNND1, DGKZ, SLC39A14, USF2, CACNA1A, TREML4, TACC3, NAA50, TPM4, ERP29, F2RL2, ELL, MIR146A, RBPJL, TCIM,
DRD3, MYO1C, LARGE2, SERPINB3, SAMD1, HSPH1, RALB, HAS3, MBTPS2, SLC36A1, UHMK1, SEC14L2, AMOTL1, AGBL1, CHAC1, KCNF1, HDGF, EMG1, FAM151B, MIS18A, GPR25, FSCN3, AGTRAP, WSB1, SLC25A44,
DSTN, MARCHF6, RALGDS, GSTP1, HMCES, ABR, GOLGA7, MUC4, TNFSF4, RBM46, PRR11, FSD2, LIPE, BCAT1, LOXL2, PDE1B, TANC1, MAP1B, CLIC4, NT5C2, OR2B2, MMEL1, JPH1, PDK2, TDG,
MRGPRD, MS4A1, AP3S2, S100A6, ATP2C1, IDI1, RANGAP1, OIT3, FAR2, CORO1B, GGTA1P, PLD4, BMS1, HEMGN, ST14, CD7, YOD1, PLOD2, RCN1, RBP1, PPP1R1A, AMOT, IQGAP1, PPIL1, ABHD2,
CYREN, PIGZ, OAZ1, TESK1, URI1, LARP6, PRG4, CD80, TDRD6, HBS1L, WAC, ANGPTL5, SLC27A6, ATF1, LOXL3, CRK, BATF2, POPDC1, MIR217, IKZF3, PXMP4, PINX1, KCNK13, LY86, TERF2IP,
ENTPD2, IDS, NELFA, BAZ2A, FGF5, SLC17A4, GRAP2, IGBP1, C19orf48P, ATP5MF, TRAF2, INPP1, ZMPSTE24, CTSV, UGCG, CAMK1G, GPR171, RIN3, CRIP2, ACSF2, BBX, MMP26, KCNS3, MAG, HOXD4,
GGN, THBS3, GMNN, NPC1, MYL9, SSPN, KCNJ14, IL15, APOO, FGFRL1, GIT2, NAT10, AKR1D1, LIMK2, NDUFC2, IFT27, CPM, PSAP, SCUBE1, SCYL3, ARL5B, KANSL1, SPRY1, GPR68, TXNDC9,
SETDB2, GAR1, ZFP36, CD164, KCNG2, KCNS1, CYYR1, NBAS, ATP5MG, IL5, EIF2S1, ANO2, CCL19, AKR7A2, XG, KLRD1, YY1, SNAI1, POLB, DXO, MERTK, ATG9A, HHIPL2, SPRY4, CES1,
TNFRSF14, HBG2, TP53BP1, GCAT, HBP1, DNASE1, HTR7, SLC6A19, CARD8, SLC35G5, SLC35F2, LRRC3, TBCA, APOL1, AKT1S1, SSX2IP, USH2A, ASCL1, B3GAT3, TEAD4, GADD45G, FOXRED1, IL27RA, HCN2, USP1,
HOXD8, RTKN, STAM2, MTMR7, CNN3, HOXD1, CSRP1, ANO4, KCNC3, STON1-GTF2A1L, CENPB, COL21A1, HSF4, HOXB4, NUP98, CTLA4, PRSS30P, PI15, SNX10, RPS12, TNFRSF6B, ABCG4, KCNG1, HYAL1, MXD1,
DENND2B, ZNF266, DIP2A, HAMP, E2F1, GNA14, CBR4, NEDD8, FNDC1, SPTAN1, IFNA1, KCNJ16, UBXN11, NLRP1, GPR17, KCNV2, PPP2R2C, CARD14, PRKD1, MAPK13, TAS1R1, CAVIN1, FHL5, STRN, MARCKSL1,
GALC, NDRG2, SYNE3, GPI, KIF20A, CHL1, TSC22D1, GLP2R, SCEL, ETV6, HSPBP1, GATA3, USP11, HUNK, NASP, RHOT1, OSBP, PHYHIPL, CBLN2, GRIN1, CD5, PLA2G5, ENTPD5, KCNU1, MCCC1,
KRT17, ENDOG, MAP1A, SLC24A4, ELAVL3, TREM2, NAGLU, RAB33B, HFE, PRPSAP1, BCS1L, KCNIP3, SHC2, KLF12, MIR190A, SSH3, CASKIN1, MSMO1, SPARCL1, CD93, PSMC2, AADACL3, TRPV2, SMS, AHNAK,
CFL2, EXOSC4, PYCR1, RIDA, ZNF74, GPS1, CCDC88A, PRSS23, GPR45, BPIFA1, SMOC2, GPR78, CAMK2B, PFDN4, C3AR1, DPP6, ABCB4, ZC3HC1, AMBP, RLN1, AHCYL2, NHERF2, TRAF3IP2, HBE1, MEOX1,
ALOX12B, C1QTNF9, GNGT2, PLIN4, DCP1A, EDIL3, GSTO2, SLFN12, ACER3, GPC4, ASNS, LGMN, VDAC2, PARP2, SRGN, CDK5, PDCL2, MT1B, SOX2, GYPA, INPP5J, FAM3A, DCTN2, DACT1, WEE1,
KLRC1, FGF18, EFL1, MPZL1, CPLX4, NAALADL1, ARSH, BACE2, LPCAT3, PPIH, PGAP3, TUBB2B, APOBEC1, PLIN1, CMAS, TEX2, ARTN, ADCY10, SPRR3, PAX4, STAM, BTG1, KLRB1, MYL12B, ANXA4,
FGF17, PIGT, MOG, COL19A1, PPIC, SCFD1, ANGPTL2, ITM2A, BOC, LAMA5, PCSK5, CROCC, CD69, GALNS, SMURF1, CDNF, AHCTF1, CCNG1, LRRC26, GLO1, GPR135, GRAP, SFTPA1, SPRED1, NT5M,
RBM39, FLT3LG, NCF4, MRC1, CHRD, CCL26, MLEC, MIRLET7D, LGALS14, TRPM5, LNPEP, IL2RG, CDCA2, DPYD, PLIN5, MT1H, AKAP6, AHCYL1, PLP2, TPR, ADAMTS12, CLPS, SNN, SLC23A2, ADAM8,
NAALAD2, CD27, ATP6V0D1, RGS3, ECEL1, ZC3H12A, NEFL, AOPEP, SUMO3, HTN1, MASP2, MADCAM1, CLTB, SERINC2, GFI1B, SNTG1, S100A10, MIR100, CRIP1, POU3F4, SLC18A2, SH3GL3, HNMT, GRM1, EIF3E,
SERPINA7, FCER1A, SLCO4A1, KCNAB3, PTF1A, HNRNPAB, CDCA7, SERINC1, NANOG, NAPEPLD, EEIG1, SYN1, SLC4A7, CC2D1A, ENOX1, IGHA2, IL7, FCN2, MPL, PDLIM4, SSH2, PRP4K, CCL16, ADAR, GNPNAT1,
BCL2L2, DLK1, HLA-DQB2, DUSP5, CHRM5, ZCCHC10, APAF1, MMACHC, RMC1, RNASE2, SUMO2, EREG, IL7R, SLC8A3, TLK1, HLA-DQB3, CDCA3, STRC, STRCP1, KRT20, EVPL, RGS18, BCAM, ASPM, TIPE2,
BLOC1S3, HSPA14, ERF, CCL27, FMN1, PHYHIP, MIR10A, LYST, CHCHD2, PODXL, SGPL1, CNOT7, SAE1, PHLDA1, CASK, UBE2V2, C1QTNF3, DUSP11, PRDX6, DCXR, RAP1A, BPHL, IGLL1, CDKN3, TRIM24,
STK4, NPB, SLC9A2, TRPC4AP, SCN10A, RHOD, GAD2, SLC9A9, DUX4L4, DUX4L9, KLF15, FLVCR2, FER, RND1, CSGALNACT2, POLE4, KPNA2, ZRANB2, AK1, ACOT13, KEL, FUT6, SSTR2, CTPS1, CD58,
CAMK2A, BTNL9, NDUFS2, AGL, SH3PXD2B, RAET1L, LBX2, NPAS4, MAP4K5, COBL, CIC, CYP1A2, SLC29A1, PRKD3, FBXO9, DGKQ, PLCH2, CYP26B1, LIPI, NAB2, ACD, DUSP16, BCAR1, PLK4, BTRC,
HNRNPD, PAX2, IL13RA1, HNRNPU, RGMB, RPL19, NPY5R, TIFA, TFCP2, MARCO, NUP54, P2RY11, PPAN-P2RY11, LAMA1, NOVA1, TICAM2, DCD, SLC20A1, SPPL2C, CCL3L1, NARS1, IRF8, TMOD2, DROSHA, CAPS2,
SLC35F5, PPP1R15A, FKBP3, KIF1B, LMOD1, TNPO2, ACSM2A, LDB1, CR2, DIO1, USE1, GALR2, ARPC5, TARM1, HDAC5, HAPLN3, RGMA, FHOD1, KCNQ2, NBL1, TGFBR3, PTPRE, GUCY1B2, GUCY1A2, ESM1,
NNAT, SLC9A5, ACRBP, AURKC, COASY, IL11, IDE, ARHGEF25, IRF3, HSPA12A, MYBL2, SHMT2, BANP, CASC3, WTAP, C1QA, PKIG, MAPKAP1, CSPP1, SNAP23, UPK2, SRL, C11orf40, FUT9, ZNF202,
NCR1, SLC22A1, NRN1, SAMD8, LAMB1, DLG4, HAUS3, ARL4C, SLC24A1, CPSF4, PANX2, BNIP3L, TRAF3, HLA-DRB4, CYTIP, HMMR, SLC16A3, MKLN1, UFM1, H1-3, NEXN, RNF24, GET3, MTUS1, MTM1,
ATP5MK, RAPGEF3, PLXNA2, CAVIN3, CHIT1, ACSL4, CASS4, CCR6, NAGA, GRIN3A, STARD3, OSBPL8, HRC, POU6F2, PLXNB2, AIPL1, ARHGEF16, GBA1, MBOAT7, IL10RA, ARMC10, PIK3R2, SEMA3C, IFNG, CDC14A,
LXN, GPR32, TMBIM1, WDR83, CYP24A1, GCSH, KAT7, STOX1, KLRK1, PTK2, MUC7, RNH1, TRPV3, TSN, CD207, ZNF146, LGALS7B, SERTAD3, IRX6, FABP2, OXA1L, PDE2A, QRSL1, CDC23, ELF4,
KIR3DL2, MS4A2, HYAL2, ADGRA2, LAG3, KEAP1, PSMB6, ADAMTSL2, ADAM11, MSRA, CLC, ANXA2R, PDLIM5, HOXA13, AKAP5, EGR4, BEST4, GPBP1, KLF1, FHL2, NFE2, NHERF1, RHEBL1, ABCA5, GPHRB,
FUS, TAL1, NUBPL, HHAT, AKT3, CLEC11A, RAD23A, MIR222, GAD1, EIF2B5, ZCCHC7, MMP28, MOGS, PRUNE2, FCGR1A, ASB5, PRM3, SEMA3E, LIMK1, LYPLAL1, CCNL1, TNFRSF18, SCUBE3, KLRC2, NR0B2,
ZFP28, TARP, PALD1, TBX18, COX4I2, SMC5, TMEM127, FOXD2, ALOXE3, RADIL, TLR9, SMARCD1, HBZ, DACT3, CH25H, KIFC3, FYRD1, TRPM8, FZD5, BMPR1B, FTSJ3, TBX21, IRX3, TRIM39-RPP21, AP2A2,
DOCK7, ACTL7B, TBX20, UMPS, EDAR, RHOF, VTA1, TAPBP, FRS2, ATP5MC3, SOX17, SLC25A15, NMRK2, MED25, MCEMP1, CAMTA1, IGKC, SP100, SLC7A5, NAV2, ADAM19, OR13J1, CBFA2T3, KIR3DL1, RHOBTB2,
EPX, TAFAZZIN, SPON1, SLC17A6, UROD, GUCY2F, PRIMA1, TOPORS, PDZK1, ARHGEF2, IGLV1-47, PLA2G12A, CYP2S1, EPDR1, ARRDC1, LSM5, SPG7, SULT1E1, FGF7, ADAT1, TNFSF12, MUSTN1, PCDHA10, ERMAP, NUDT21,
PCDH7, IPO7, GEN1, CTDSPL2, TRO, RPTOR, PIGP, GPR75, TWIST1, ICAM3, CCL17, PLXND1, PLAGL1, PGK1, FARSA, ARAP3, NUDT3, KCNB1, AKAP10, AP1G1, FH, DYNLRB2, PPP1R12C, SLC36A2, CYP17A1,
JKAMP, GPRC6A, PCP4, CALHM2, DSC3, FCN1, PTP4A2, OAZ2, QSOX2, RPP21, HOXD13, PTK7, ADAM23, ISCU, LAMC1, SOX8, CRIM1, PEG3, TCN2, TPCN2, HLA-DRB5, KLK7, KRT37, CSGALNACT1, RAN,
INIP, CD1A, CCR4, ORMDL2, FNTA, PRKACA, ATF5, ANO6, NOC2L, GNG10, CHMP2A, RUNX3, RNF19B, RXFP4, MYL1, ANO5, TRAC, LAIR1, PI16, TLR8, PSG8, KIR2DL1, MIR185, NDUFV1-DT, IGHV4-39,
SERPINF1, OR10X1, NR5A1, SERPINA9, TNFSF9, PENK, ACBD6, LYPD1, IL3RA, CCND3, EN2, KIR2DL4, ROBO4, ACTL7A, SLCO1C1, WBP1L, STN1, TCOF1, PDIA2, CNTN6, LFNG, CXCR5, ANO9, DNMT3B, SNRNP200,
COL13A1, FCER2, DNPEP, WRN, ATP10D, CTRB2, VCX, HTR2B, UGT2B4, MAP3K7, PFAS, NSG2, AURKAIP1, WWP1, VCX2, GSTO1, OSTC, SNRPN, COMTD1, CYP4F22, ABCD4, TRPM3, PRR16, CNTFR, UFD1,
DNAI1, ABCA7, PRAMEF6, VCX3B, FKBP4, SCG5, SLC5A1, CTRB1, HLA-DPA1, CACNA2D4, CDS2, ENTPD3, RETNLB, SULF1, IFIT3, CLDN1, ARAP1, PPP1R16B, SAR1B, PTPN9, OAZ3, FAT4, STAT4, KCNC2, PLXNA1,
ADAMTS9, CLDN7, VCX3A, CDK20, MKRN2, CD24, FMN2, PRELP, GORASP2, RBMS2, SLC51B, CHST11, CXCL3, IGHV1-2, CA10, ANO8, RBM20, TMEM131, TLR7, GUCY1B1, ERN2, HTR5A, CD248, GRIN3B, ORMDL1,
IER3, GAPVD1, GGA1, PPT2, IL9R, SOX13, NR1H2, ISCA2, MPG, DNAJC1, CMC4, MMP21, PELI1, TUBE1, GPR37L1, PSMB1, GATM, APC2, TALDO1, FBXW10B, PFKP, CRELD1, SYT17, SLIT2, RPS4Y1,
TAC3, TDP1, HES7, ADAM22, SNX24, CNPY4, CRABP1, CCL24, PMPCA, EHF, ASB2, CHD1L, TLR5, CAPZA3, RAB28, CD99, ACTC1, TRIM13, IL16, IGF2BP1, ABL1, MDH2, SMPD3, PDS5B, SIX6,
MIR15B, OTC, ECHS1, CD276, HAVCR1, NAT1, ECHDC2, PAX5, KRT18, CAMK2N2, TPSAB1, GLI2, ADAM10, CUL5, CCL4L1, TMEFF2, MED17, POMT2, FBXO44, GRK5, SLC4A11, SIL1, ITGAD, COX11, NFKB2,
TBC1D4, CA12, BCL11A, PPCS, ADGRF1, BCR, SGCB, FLOT2, S100A5, AP1AR, MKKS, DEFB105B, ATP8B1, FOXG1, ARAF, CNGB3, PROKR1, KIR2DL2, GET1, KCND2, PIGS, SERPINA6, AVEN, ABCB11, DAPP1,
IGLV1-36, CD200R1, CD48, SCNN1B, RND3, AGO3, TPSB2, DNAJC16, OSBPL5, PLA2G2F, VMAC, SLC16A7, EPYC, CLDN11, DNASE1L3, UBE2Z, GFRA1, MIR96, KDM6B, TNFSF18, HOXA5, LRRC4C, GIMAP1, ATP2B4, PTPN13,
IGKV1-17, KCNK18, ANO7L1, MIR184, PICK1, CCL22, ZFYVE1, IL12A, NSF, ADAM15, SH2D1A, ZBTB32, HPS3, TNNC2, SIAH2, ACVR2A, TFIP11, IL13RA2, NEUROG2, TRAFD1, ZDHHC23, HOXC4, COL5A3, DTNA, FKBP7,
FKBP9, ZNF24, RACK1, TNFRSF8, PHF13, PBX3, FOSL2, PRKCB, DHPS, SMC1A, RPS19, GNMT, ABL2, RPE, UGT1A6, GLTP, MAN1A1, CPA3, ACSL1, SPAG1, MID1, CFP, ARL6IP4, ATG4C, PEX1,
PUM3, SLC5A11, FKBP6, ACAA2, TSPY3, TSPY10, CTC1, SLC27A4, FOXF2, SPAG7, CHAD, DPAGT1, TSPAN7, C1orf174, CRYM, LPAR1, XPR1, ST6GALNAC4, TBXT, SHB, CA5A, RGS8, SLMAP, AGXT, LRRC38,
CADM3, ANXA8, CSF3R, ACTN1, DNA2, GABRD, MLLT3, CD300LG, PLA2G2E, DAPK2, IGLV3-21, MDC1, RPA3, NETO2, ST18, BMI1, SEMA3F, HCAR2, SPX, RINL, NRG2, SLC52A2, LRRFIP1, ABCA2, WNT10B,
ARL2BP, KCNJ10, IFITM2, IGLV3-19, SIRT3, LTC4S, RHOQ, IKBKG, HNRNPA2B1, RGS1, CELA3B, PCSK6, SLC4A5, TMEM51, CD3G, APLP2, P2RY14, RCC2, SH2B3, ANGPTL1, SGCE, LEMD1, MMP23B, ABCC3, ZFPM1,
GPAA1, ADAT3, SCN1B, ABCG2, PRLH, CSF2RA, MIR221, FYN, VCP, PSG5, MYOD1, CFL1, BBS9, SLC16A4, NQO2, SCNN1G, AGAP3, ERAP1, FAM167A, ZMYM4, FUT7, NACA, MAP3K10, MYO1A, GRIP2,
KCNQ3, NT5C1A, CARD16, ESRRA, COX5B, PRELID2, IVD, ITGBL1, SDHAF3, ARF1, TLN1, AKAP13, ARNT2, AHRR, IFNAR2, RPS6, MXRA5, FUCA1, EIF3A, HDAC6, FZD1, MYL11, LIN7A, TPSG1, PIK3R3,
MVP, CADM2, PDP1, SLC7A1, MT1G, TMOD4, PPP2R3A, DFFB, RFK, RPL30, CCL4L2, EIF4G1, PIM1, FOXJ2, CLK1, PRCC, ALCAM, TLR1, PLCB2, CDH18, ARID5A, HES3, WNT7A, CD160, CST7,
GALR3, INF2, SSR4, COA8, ARHGAP45, ADGRG6, KMT2B, SLC75A1, SUCNR1, SEM1, LPCAT2, HSPG2, CRYBB2, ANXA3, L3MBTL3, MORC1, SLC51A, DNAJA4, AAK1, GIN1, ORMDL3, PPM1D, ELP2, FOXO3, AVIL,
MT1E, GOLGA3, COL15A1, GFI1, CBLN1, CEP290, SPTB, ITGA8, COX8A, HOXC11, P4HTM, BCKDHB, NBN, PBX2, ARL15, PPP2R5C, RANBP3, SNHG12, PZP, TNKS, REXO2, ULBP1, CCN3, PRPF18, H3C13,
H3C14, H3C15, TRAF4, MAP2K4, VSTM1, AFDN, CNGA1, SLC35E2B, CSMD3, TPCN1, BRS3, NOP56, INSM2, CXXC1, HPRT1, VPS72, HMBS, ASIC3, LINGO1, GZMK, CTBP1, FCN3, LIN52, KRT75, TSLP,
GALT, KRT83, PCBP4, WNK3, PPID, EFNA3, XCL1, GJB1, LHX4, RFX5, LYPLA1, ZPBP2, SGK1, UGT1A1, MYLIP, ARNT, NNMT, SYCN, SF1, MMP24, HLA-DRB3, TGM1, LCA10, ABCE1, CCN5,
SEPTIN1, CDC42BPA, MAP1S, NEFM, SP3, RNF112, ATG13, PRAP1, SLC10A2, CSNK2A1, TLK2, CDH15, DDR2, CDK5RAP3, GC, CLCNKB, FUT5, SLC45A2, CLIC3, UGP2, HDAC8, CDK10, SRMS, FKBP10, VAV1,
WNK4, NOSIP, CHD4, SDC3, PTPRZ1, G0S2, FEN1, HLA-DPB1, KRT19, GYPC, CSHL1, WNT2, MRPS7, KRIT1, FLNC, SLCO1B1, NAALADL2, PTOV1, CKMT1A, APOD, CABP1, ELSPBP1, HES6, EEF2K, LALBA,
SIN3B, RNASEL, LILRB1, MYB, SLC25A4, BSX, MTARC1, GSTT2, MYH2, TUBB, HAX1, OAT, MCL1, CLIP1, HBQ1, PAX1, MRAP, SFTPC, PTPRM, ERH, RPS2, EBF1, TRA2B, TMEM176A, XAF1,
COX6B2, IDH3G, PIK3CD, FRZB, BMP8B, PERP, FGG, SPTLC3, ARID2, MSI1, CASP6, STXBP5, MIR214, FXYD4, ZMYM3, UROS, EPS15, MYO1G, EHD1, ID2, GSTT2B, ADAM33, ALDH1A3, AATF, FADS3,
PBX1, SMC2, TRIM8, HSD17B11, BTC, UCK1, MIER1, CHID1, ESD, FXYD7, PTPRO, RORA, UCKL1, ARHGAP1, RPL22, STX11, SLC23A1, PID1, BTNL2, TNFSF15, DYNC1I2, WDR26, SLC36A3, MYL3, VEPH1,
CNGA4, GRB14, CRHBP, CKMT2, ZKSCAN7, VDAC1, CLEC4C, ADAMDEC1, TCTN1, COL9A3, SLC25A37, HRH4, HAGH, LILRA1, NADSYN1, CCT7, RRAS2, CHN2, EPHB2, A4GALT, CTBP2, PTGES3, TOB1, TSPAN2, IDH3A,
GABRB3, BIRC7, WASF3, LMF1, CRISPLD2, SPTLC2, GRM5, CCR8, CD177, PSPC1, PHIP, HRG, SIRT5, UBQLN1, ULK1, CROT, ACTR2, GABRA6, DUOXA1, PPP4C, AS3MT, FPR3, SIAH1, ANXA6, HOMER1,
ENPP2, IRF7, PSPN, SQLE, EFEMP1, TRIB3, PPP1R14C, SALL4, BCAS2, ICAM4, TRIO, WWOX, LIAS, NPY1R, C19orf33, HINT1, GCM2, SGCA, FCGR2B, RD3, ATP5MC2, OS9, CCL8, DCTD, PPARGC1B,
ACSS2, PRKAR1A, CHD7, SLC32A1, JAKMIP1, AGRN, PELO, NOTO, P2RY1, AASS, LDLRAP1, GLYAT, JAK3, EPB42, PIGB, IDH3B, DDOST, FBXO2, DAD1, TGOLN2, CKMT1B, MED28, KHK, PLXNB1, NFATC2IP,
NIPSNAP3B, GAB1, CCDC3, RAB1A, EPHA7, COL9A2, TERF1, ELK3, RGS4, PHB1, KAT2B, ZFAND3, GNL3, XPNPEP1, DNPH1, MARK2, UCK2, HMGB3, MPZ, ARHGAP32, PPA2, SCUBE2, CXCL5, IFNB1, MADD,
WNT10A, TIMM8B, CAPN6, PTCH2, DDR1, KPNB1, TMPRSS11D, TPM2, MIRLET7B, PIM2, MRPL13, POLE, EPHA6, TRIM46, L3MBTL1, CCNB2, LINC00207, AGXT2, IGLV1-51, COLEC12, RBSN, NPC1L1, MMP17, KCNJ4, SCX
